Organism: Homo sapiens
Source: ChEA3 tissue library, retina
Content: genes co-expressed with the factor in samples of this tissue

Co-expressed genes (300):
PAXBP1 RBM39 SPIN3 SRSF6 ZNF146 POLR3F SS18L1 DDX17 LTN1 OFD1 RBMX TTC3 ZMAT1 HMGN1 MSL1 SON CH17-258A22.4 CBX1 LUC7L3 ZNF211 HNRNPA2B1 ZNF711 ZIC3 ZNF417 SCML2
YPEL1 DDX5 HNRNPH3 NINL RP5-981L23.2 TARDBP MBTD1 ZNF841 ZNF337 MMD SRSF5 GOLGA6L9 ZNF664 ZNF776 HNRNPA3 HNRNPK OGT PCDH19 C21orf91 DLG3 CEP95 PAFAH1B1 EIF4G2 KIAA0753 RP11-242D8.2
VN1R108P SMIM17 ZCCHC18 WSB1 ARK2C TRA2A DPY19L3 ZNF182 RBBP6 CARD8 ZNF781 GABPA CCP110 ZNF551 ZNF260 ZNF134 ZNF627 RP4-669P10.19 SRSF11 ZNF404 ZNF738 DNAAF9 RP11-266L9.6 SPIN4 ZNF227
SCML2P2 RGL4 COIL SLC25A36 DDX39B LRRC37B ZNF154 ADNP TRAPPC13P1 ZIK1 ZNF175 THOC1 STX16-NPEPL1 ZNF266 DCAF7 NREP ZNF606 CCNI TSLIG3B ZNF45 RFPL3S RAB28P5 NUDT11 CLK1 CGGBP1
SMARCE1 RAB11FIP1P1 GSE1 RTL5 ZNF137P RBM25 ZNF558 CASC3 KIZ ZNF491 TMEM121B ZNF397 EIF4A2 CCDC117 BRWD3 ZNF83 FUS EWSR1 PHC1 RAD21 INSM1 LL22NC03-80A10.6 DNMT3B SRRM2 PNISR
ZNF461 TEX14BP GABPB1 UBXN7 RP11-258C19.4 RBM6 SPRY3 SUGP2 ZNF565 CTPS2 CSRNP2 CECR2 TIAL1 NPIPA7 RAE1 MIS12 ZNF607 PRPF38B ZRANB2 DDX42 CYP2D6 ARGLU1 FNBP4 HNRNPC ZNF846
ZNF443 OGA RBL2 PRPF39 ACIN1 ZNF833P VEZF1 ZNF528 MTMR4 MYEF2 GTF2IP4 PHF6 MKS1 ZNF586 INTS6L SEZ6L RP11-835E18.4 ZSCAN29 ZNF160 TCAF1 NONO ZNF304 RPAIN NUDT21 MTCL2
OLIG2 HNRNPDL ZNF180 ZNF112 TCP11X2 SAFB RBM41 ZNF251 RPL21P3 NCBP3 DYNC1I2 TP53BP1 THOC2 BRD7 RP11-242D8.3 RBM8A USP43 SLC7A3 RNMT RSRC2 ZNF232 HNRNPD CRNKL1 DYNC1LI2 CRKL
YTHDC1 KDM6A NPIPP1 BNIP3P9 ZNF24 MAGOH2P RPL22 YWHAE NXF2B ZNF763 DCTN4 HNRNPA1 GOLGA6L4 HTATSF1 HNRNPUL2 MAGEA8 TIA1 SMAD4 ZNF737 CLDND1 TTLL9 CNOT6 ZNF23 PLP1 IREB2
RBPJ WDR82 KIAA0408 DMTF1 PAPOLA CPSF7 NALF2 DCTN5 SETD5 UBA2 NPEPPS TRMT13 ZNF253 IGLV5-52 CD24 POLI EPX MORC3 CELF1 HMGXB4 GTF2IP1 LUC7L AC006449.1 AC006449.2 SUPT20H
UBXN4 ZNF507 ZNF532 CCNG2 CCDC82 CRYZL1 ANP32A FNBP1L AMER1 TTC14 H3-3A CTC-523E23.10 SRSF10 PRKAB2 ZFP1 ANKRD49 ZNF610 MTCYBP21 WDR48 DCAF12 ZNF133 CHRNB4 NOVA2 HMGB3 UPF3B
ZBTB26 CWC25 H1-0 PKNOX1 GPRASP3 ARMCX1 POLG2 ARMCX3 SLC25A27 UPF3A SPAG9 HNRNPH1 ZNF222 RP11-1212A22.4 ADAMTS18 JADE3 PLCG1 CRAMP1 NCAN ILF3 SKA2 MUM1 ZNF300 CDH20 ZNF285BP

Transcription factor: ZNF550 (zinc finger protein 550)
